GO term: phosphoglucomutase activity
Species: Pseudomonas aeruginosa PAO1
Database: Gene Ontology annotations
Description: Catalysis of the reaction: alpha-D-glucose 1-phosphate = alpha-D-glucose 6-phosphate.
Identifier: GO:0004614
Parent terms: is a intramolecular phosphotransferase activity
Aspect: molecular function
Evidence codes: IDA direct assay; IEA electronic annotation; IMP mutant phenotype

Genes annotated directly (2):
- algC (phosphomannomutase): enables, IMP PMID:7515870; IDA PMID:8050998; IEA
- glmM (phosphoglucosamine mutase): enables, IDA PMID:10913078; IEA
